Transcription factor: Etl1
Species: Drosophila melanogaster
Database: TransmiR v3, ChIP-seq

Level 1: binding at a predicted promoter (1):
- dme-mir-2493
